long QT syndrome 1
Xenopus laevis, Alliance of Genome Resources disease annotations

A long QT syndrome that has material basis in dominant inheritance of mutation in the KCNQ1 gene on chromosome 11p15.5-p15.4.

Identifier: DOID:0110644
Synonyms: long QT syndrome, LQT1 subtype; long QT syndrome type 1; LQT1; LQT1 subtype; ventricular fibrillation with prolonged QT interval
Parent terms: is a autosomal dominant disease; is a digenic disease; is a long QT syndrome
Evidence codes: IEA electronic annotation

Associated genes (2):
- kcnq1.S (potassium channel, voltage gated KQT-like subfamily Q, member 1 S homeolog): implicated via orthology, IEA based on KCNQ1 (Hsa)
- kcnq1.L (potassium channel, voltage gated KQT-like subfamily Q, member 1 L homeolog): implicated via orthology, IEA based on KCNQ1 (Hsa)
